Organism: Homo sapiens
Source: ChEA3 tissue library, liver
Content: genes co-expressed with the factor in samples of this tissue

Co-expressed genes (300):
PTGIS, HS3ST2, WT1, ADAMTS9, HEG1, IGSF10, WNT4, RSPO1, GLI3, SRPX, TAFA3, PRKD1, CADM3, C7, ACTG1, PAPLN, SULF2, SLC35B4, BNC1, LRRC75A, NDN, BNC2, GPR143, IFI16, ST3GAL5,
DOK5, DOCK11, GPNMB, RUNX1T1, VPS35L, CAND2, PDE1A, CTD-2015H6.2, PDPN, ITGA8, PDGFRA, DCLK1, TBC1D1, GXYLT2, PLK2, RPL21P133, RGL1, VGLL4, TATDN2P3, VAMP3, SNRPCP17, PLAAT5, TNFRSF1A, CTSB, HSPB7,
CDCA7L, ANK3, WARS1, BOC, PKHD1L1, EDNRA, BRINP2, MRPS15, CPXM1, TMIGD3, MRAS, VSIG4, MKNK2, MAP1B, HTRA1, MS4A4A, CCNI, DES, AP2M1, RP11-43P8.2, OR11I1P, ATG7, RP11-428I12.1, RPL36AP40, PDGFD,
RP13-619I2.2, GALNT9, ALOX15, RAB7B, SMTNL2, NAP1L4, SNRPD2P1, EVC2, USP9YP26, ADAM33, SGCD, RP11-281H11.2, ROR1, COX5BP6, RP11-370P15.1, ARHGEF10, AMHR2, LRFN5, KCTD8, LGI2, TNFRSF9, RPS6KA2, AC079987.2, VIM, CDY22P,
TSHZ3, RP11-1053O12.1, MRPL53P1, WDR19, ENSAP1, SGCG, FBLN2, RBM45, MAPK6P2, OSR1, KCNIP1, CARS2, FZD1, CDH11, CDC16, TSPY25P, DDR2, MAT2A, RP11-77P16.3, MSRB3, CLDN11, NDRG4, ACVR1, TNFRSF8, RP4-775C13.3,
TMEM187, RP11-170N16.1, EFEMP1, CNN2, TBC1D3H, DIP2C, ADAMTS1, ZMIZ1, MTND2P25, KLHL4, DENND4C, SPATA8, KCND2, RP11-529A4.16, DHFRP2, UAP1L1, CFL1P3, ALDH1A3, LMO4, NTNG1, AC011155.1, ARMC9, PLXDC2, RP11-115L11.1, CYBRD1,
SARS1, RP11-305O4.2, RP11-686D22.7, SNX17, CCT2, REC8, RRAGC, TUBA1A, MAGEL2, NACA, DNTTIP1, SLC45A1, EIF1, DAB2, PCDH17, MAP3K12, AL355480.1, TNPO3, RPL26, ADAMTS5, ARHGAP28, RNPS1, LYPLA1P1, NPC2, PRDM6,
LCMT1, ILDR2, ANTXR2, PTCD3, CRTAP, EFNB3, ITGB5, RP11-351I21.6, ADAMTS15, LRRTM1, MTCO2P23, CNOT6, IGFBP4, RP11-44N17.2, TBC1D5, CRK, RNF41, DYM, PAMR1, SLC25A6P6, PLPP4, MN1, SVEP1, CMTM3, GNS,
PSEN2, OSBPL9P4, NDUFB1P2, MAPKAPK2, RP11-491H9.3, FOXO3, HTR7P1, RP11-2J18.1, SOD2P1, TAF11, CRYGN, IL6ST, RSPO3, INMT, SNAP29, KCTD10, TRPM3, GPR137B, CC2D2A, EGFL6, SPRY1, MAP7D3, DBNL, TTLL1, OR4Q2,
CFAP184, ICAM1, RP11-34H11.6, LRRC47, GAPDHP50, PTPN1, NSG1, TMEM132C, RP11-89C3.2, H3P6, FNTA, PARVA, SEL1L3, MAN1C1, CD200, SERPINH1, ASAH1, PCDHGC3, ARHGEF2, POGLUT1, TCEAL7, ADAMTS2, DPYSL3, PRNP, HAND2,
RP4-612C19.2, MARVELD1, SIGLEC8, RP11-379F4.1, ADAMTS3, RP11-108K3.5, DRAM1, ADCYAP1, PPP4R1, XXBAC-BPGBPG24O18.1, NEUROG3, OR5L1, SH3GLB1, RP11-793H4.1, RP11-1212A22.4, HLX, ZNF25, PDLIM3, ZMYM4, WLS, SAP30BP, SH3RF3, USP4, OR6C72P, EVA1C,
TOR1A, EIF3L, OR51A8P, NCS1, DIRAS1, ZDHHC20P3, RP11-541M12.3, NEO1, RP11-85L21.5, DISP1, ST6GALNAC5, CCDC184, SLIT3, IL1R1, PUM3, SLC12A8, MRPL57P6, RBMS3, VIM2P, KCNAB3, CACNA1C, BMPR2, OLFML2B, NPY2R, MAPKAP1

Transcription factor: ZFPM2 (zinc finger protein, FOG family member 2)
